Set: Antley-Bixler Syndrome, Autosomal Dominant
Species: Homo sapiens
Database: Enrichr library DisGeNET
Set type: genes associated with a disease
Resource: https://www.disgenet.org

Genes (12):
- BRCA2 (BRCA2 DNA repair associated)
- CYP1A2 (cytochrome P450 family 1 subfamily A member 2)
- CYP2B6 (cytochrome P450 family 2 subfamily B member 6)
- CYP3A4 (cytochrome P450 family 3 subfamily A member 4)
- CYP51A1 (cytochrome P450 family 51 subfamily A member 1)
- DECR1 (2,4-dienoyl-CoA reductase 1)
- FANCD2 (FA complementation group D2)
- FGFR2 (fibroblast growth factor receptor 2)
- HSD17B6 (hydroxysteroid 17-beta dehydrogenase 6)
- POR (cytochrome p450 oxidoreductase)
- PSEN1 (presenilin 1)
- TXNRD1 (thioredoxin reductase 1)
